GO term: histone H4K20 methyltransferase activity
Species: Mus musculus
Database: Gene Ontology annotations
Description: Catalysis of the reaction: S-adenosyl-L-methionine + histone H4 L-lysine (position 20) = S-adenosyl-L-homocysteine + histone H4 N6-methyl-L-lysine (position 20). This reaction is the addition of a methyl group to the lysine residue at position 20 of the histone H4 protein.
Identifier: GO:0042799
Synonyms: histone H4 lysine 20-specific methyltransferase activity; histone H4K20 methylation; histone lysine N-methyltransferase activity (H4-K20 specific); histone methylase activity (H4-K20 specific); histone methyltransferase activity (H4-K20 specific); histone-H4K20 methyltransferase activity
Parent terms: is a protein-lysine N-methyltransferase activity; is a histone H4 methyltransferase activity
Child terms with annotated genes: histone H4K20me methyltransferase activity (5); histone H4K20 trimethyltransferase activity (1); histone H4K20 monomethyltransferase activity (6)
Aspect: molecular function
Evidence codes: IBA biological aspect of ancestor; IDA direct assay; IEA electronic annotation; IMP mutant phenotype; ISO sequence orthology; ISS sequence or structural similarity

Genes annotated directly (6):
- Setd4 (SET domain containing 4): enables, ISS; IBA; IEA; ISO
- Kmt5a (lysine methyltransferase 5A): enables, IEA; IBA; ISO
- Smyd5 (SET and MYND domain containing 5): enables, IMP PMID:22921934; IMP PMID:28250819; IEA; IBA
- Nsd1 (nuclear receptor-binding SET-domain protein 1): enables, IDA PMID:12805229
- Kmt5c (lysine methyltransferase 5C): enables, IDA PMID:15145825; IDA PMID:25335925; IEA; IBA; 1 more
- Kmt5b (lysine methyltransferase 5B): enables, IDA PMID:15145825; IDA PMID:24049080; IEA; IBA; 1 more

Further genes annotated to more specific terms (3):
Prdm9, Prdm6, Trp53bp1
